Organism: Homo sapiens
Source: GenCC gene-disease validity submissions

Genes (1):
- ANO10 (anoctamin 10): moderate (autosomal recessive, Ambry Genetics); definitive (autosomal recessive, ClinGen) PMID:21092923 PMID:23551081; strong (autosomal recessive, Labcorp Genetics (formerly Invitae)) PMID:21092923 PMID:25089919; supportive (autosomal recessive, Orphanet) PMID:21092923; 1 more

Disease: autosomal recessive spinocerebellar ataxia 10
Identifier: MONDO:0013392
